Gene list: r7 part of gigantocellular reticular area
Species: Mus musculus
Database: Enrichr library Allen Brain Atlas
Set type: genes expressed above or below the brain average in a brain structure
Resource: http://www.brain-map.org/

Up-regulated or higher (301):
Alg2, TTC30A, Or2t6, Slc6a18, Apcs, Adamts10, Ppil1, Lsm14b, Oasl2, Shox2, Clic5, C10ORF2, Zfp786, Or52d1, Aicda, Galr2, Gyg1, Lrrc27, Egf, Or10c1, Ftsj3, Tssc4, Adamtsl2, Or51d1, Grem2,
Rnf151, Irak1bp1, Tmem169, Plin4, Hoxa4, Folr2, Lax1, Kcng2, Sema4f, Dnase1, Aldoc, Gigyf2, Traf5, Tmem41b, Ckap2l, Edil3, Igf1, Cnmd, Hoxd10, Awat1, Iho1, Nlrc4, Atp1b4, Rufy4, Ift54,
Spon2, Thumpd2, Trim55, Snrpd2, Sgcd, Btd, Hcrtr1, Qprt, Hcrtr2, Nfam1, Ankrd35, Ccdc61, Rgs2, Mrpl46, Tshz2, Zfp341, Prodh2, Pnpo, Armcx5, Slc10a5, Nsun6, Or10j5, Mfsd12, Ly86, TAS2R7,
Acad8, Gpr37, Mcm6, Olig3, Syde2, Agbl2, Tshr, Gja8, Angptl1, Gtse1, Dcaf4, Mki67, Cetn2, Cimap1d, Dnajb7, Alx1, Scnn1g, Gfra3, Nt5c, Gtf3a, Lrp2bp, Runx1, Elf4, Pask, Klhl15,
Pif1, Pcnx3, Parn, Vpreb3, Pdcl3, C9ORF85, Mtor, Thtpa, Aurkb, Ctrl, Ccdc54, Tmco1, Wnt2b, Abcc2, Sfn, Aif1, Fhit, Nhlrc2, Tfpi, Parp12, Hsd17b11, Tceal7, Pcdhga2, Paqr8, Dpysl4,
Pyy, Irak3, Lcn9, Snx6, Tshb, Klhl25, C16ORF13, Galnt1, Tmem17, Sgpp1, Dnajc5b, Mmp15, Emd, Apeh, Timm10, Rem1, Gnpnat1, Dnlz, Mpp4, Tmem54, Traf3, Agpat3, Atp5mf, Exog, Lrriq4,
Ndufaf1, Fam170a, Rab20, Ggct, Hlx, Pycr2, Pon3, Znrd2, Cyth2, Zfx, Avl9, Cd300lg, Aurka, Or2c1, Slc25a31, Fggy, Clybl, C1ql4, Cd74, Frs3, Cstb, Nme5, Gbx2, Palb2, C12ORF65,
Utp15, Sncg, Tmprss7, Casp8ap2, Pdgfrl, Inhbe, Psma8, B3gnt8, Rfx6, Prdm14, Wdr45, Or13a1, Taar6, M6pr, Msto1, Mbtps2, Fut4, Kiss1, Ghdc, Ncoa4, Ubqln3, Fan1, Otos, Ankrd28, Xcl1,
Zfp639, Adgrf4, Fgf15, Ndufaf2, Serpina11, Itga11, Nedd1, Ofd1, Lmx1b, Gbp5, Ccdc34, Topbp1, Baz2b, Ndufa2, Cop1, Etnk2, Mmaa, Emilin3, Pla2g12a, H1f8, Camsap3, Antkmt, Spryd4, TAS2R4, Fads3,
Arhgap28, Ppp1r14b, Dsc2, Tnni3, Mast4, Lrrc8a, Os9, Gramd2b, Eps8l3, Eif5, Hpx, Zc3h12c, Mdc1, Plekhm1, Clcn5, Gabra6, Taf13, Prr9, Ube2g2, Rida, C10ORF11, Ankrd55, Myl12b, Xpnpep2, Cxcr1,
Gngt1, Jkamp, Acot8, Gsr, Zfp3, Lad1, Sfrp4, Kif13b, Fig4, Dytn, Artn, Med8, Yif1a, Pop7, Efhd1, Myh7, Nup62, Srprb, Kcnj8, Hmgb4, Atp9b, Mepe, Smtnl2, Depdc7, Ptpn18,
Tigd4, ZNF438, Dnajc3, Gfi1b, Pwwp3a, Syt3, Zc3h6, Gpr45, Enkur, Cdkn2b, Snx22, Txnrd3, Trappc5, Dennd3, Tbx21, Bin3, Ppip5k2, Upk1b, Frrs1, SLCO6A1, Prpsap1, Vapb, Ube2v2, ERVFRD-1, Cabyr,
Armc10

Down-regulated or lower (300):
Eya1 Orc1 C11ORF68 Dbf4 C16ORF46 Lsm11 Dtx4 Dchs1 Ftsj1 Cpt1b Sugp2 Slc39a4 Ptk2 Dclre1b Hs2st1 Capg Pdxp Zgpat Ocel1 C8g Chit1 Hrh4 Chd1 Rangrf C9ORF152
KIAA2022 Fcmr Dnaaf4 OR13C8 Stx3 Cldn19 Prom2 Rbm8a Sema3f Atf7ip Ctxn1 Armcx3 Errfi1 FAHD2B Chrng Ednrb Unc13b Neil3 C12ORF73 Gpr63 Wnt10a Plec Slc23a1 Pkd2 Mrpl53
Rpl37 U2af2 Fmod Sorcs2 Ccdc60 Cdc40 Fam47c Eef2kmt Las1l Dek Dclre1a Prkg1 Rfx4 Nck1 Htra4 C19ORF70 Trp53i11 Asrgl1 Fam133b Timp3 Agbl5 Clec10a Fancd2 Wdr83 Cdkl3
Eng Cdhr5 Eif4ebp1 Pigs Cd2 Rgs13 Slc3a1 Arhgap45 Il31ra Rnft1 Pdzd8 Il23a H2aj Zfp629 Nme6 Pogk Neurod2 Hey2 Igfbp5 Amotl2 Arhgdib Slc52a2 Usp30 Fam20a Pomgnt1
Etv4 Rapgefl1 Sdc3 Ninj2 Them5 Tcea1 Cidea Prkcq Tecpr1 Fbxo43 Prnd Chrnd Ugt1a1 Piga Plagl1 Slc44a5 TPD52L3 Plau Stxbp2 Zcchc24 ZNF777 Rab17 Narf Grap H2az2
Sys1 Ctsz Agrp Unc5c Krtcap3 S100a8 Tnfrsf1a Or52h1 Emilin1 Lgals3 Six2 Mfng Dnaaf10 Dclk1 Cwc27 Ctu1 ZNF275 Fgfbp1 Dynlt2b Pcdh20 Slc7a11 Pla2g3 Anpep Mef2d Nnat
FUT10 LOC646862 Gata5 Rbm12 Mettl25b Gatc Tm4sf1 Lyrm2 Pik3r6 C11ORF30 C1ORF111 Sh3d19 Pdzd4 Rai2 Slc28a1 Kcnip3 Qrfpr Smtnl1 Scn5a Ablim3 Hp Usp44 Efhc1 Mpv17l2 Psmc3ip
Dlk2 Mynn Hvcn1 C1qa Clic3 Susd5 Agxt Lhpp Tmie Polr3f Hdx Cabp5 Pgls Slc4a1ap Cyp27b1 Ifrd1 C9ORF78 Rfc5 Ankrd45 Tex101 Msc Utp23 Pelp1 Zmat1 Mgst1
Nupr1 Svbp Plat Trim40 Spp2 Ddx18 Naa35 Pax1 Jph2 Celf3 Tbccd1 Mrc1 Cspg4 Pou1f1 Mis12 Dab2 Gja4 Chtf8 Selenbp1 Ddx3y Fbxl20 Cdx1 B3gat2 Ctps2 Txndc12
Fam32a Mak16 Kif2b Mpp3 Sec22a Bicdl2 Trim60 Kcnk16 Barhl1 Acss1 Angel1 Fam161b Zc3h12d Wipi1 Morn4 Bhlha9 Syt14 Pirb Gfra2 Arl13b Paqr3 Mtfr1 C7ORF62 Tinagl1 Araf
Ccdc73 Rsl24d1 Tbc1d10a Xrcc1 Cxcr3 St8sia2 Tsnaxip1 Sack1a Zswim5 Slc2a9 Tril Abhd13 Trim17 Dmrt1 Tmem150a Lrrc40 Nat14 Cib4 Rcn3 Dock6 Ccdc57 Il18 Ciita Mad2l2 Crym
C1qc Gal3st3 Dtx2 Ccnb3 Casz1 Syt6 Fosb Hltf Tia1 Acot9 ZNF7 Mprip Il17f Nt5e Plxdc1 Noto Dlgap5 Palld Tmem86a Lrrc2 Zfp14 C16ORF96 Eif2ak1 Celf2 Twf1
